sodium channel activity
Gallus gallus, Gene Ontology annotations

Enables the energy-independent facilitated diffusion of a sodium ion through a transmembrane aqueous pore or channel.

Identifier: GO:0005272
Parent terms: is a monoatomic cation channel activity; is a sodium ion transmembrane transporter activity
Child terms with annotated genes: voltage-gated sodium channel activity (22); ligand-gated sodium channel activity (15); bile acid-gated sodium channel activity (1)
Aspect: molecular function
Evidence codes: IBA biological aspect of ancestor; IEA electronic annotation; ISS sequence or structural similarity

Genes annotated directly (4):
- SCNN1A (sodium channel epithelial 1 alpha subunit): contributes to, IEA; ISS | enables, IEA
- SCNN1B (sodium channel epithelial 1 beta subunit): contributes to, IEA | enables, IEA
- SCNN1G (sodium channel epithelial 1 gamma subunit): contributes to, IEA | enables, IEA
- PKD2L1 (polycystin 2 like 1, transient receptor potential cation channel): enables, IBA; IEA

Genes annotated directly: enables, IEA (13):
- P2RX7 (purinergic receptor P2X 7)
- SLC4A11 (solute carrier family 4 member 11)
- KCNK3 (potassium two pore domain channel subfamily K member 3)
- ASIC5 (acid sensing ion channel subunit family member 5)
- ASIC4 (acid sensing ion channel subunit family member 4)
- ASIC2 (acid sensing ion channel subunit 2)
- KCNK9 (potassium two pore domain channel subfamily K member 9)
- ASIC1L (acid-sensing ion channel 1 like)
- TRPM5 (transient receptor potential cation channel, subfamily M, member 5)
- TRPV3 (transient receptor potential cation channel subfamily V member 3)
- KCNK7 (potassium two pore domain channel subfamily K member 7)
- SCNN1D (sodium channel epithelial 1 delta subunit)
- ASIC1 (acid sensing ion channel subunit 1)

Further genes annotated to more specific terms (27):
HCN1 CATSPER4 TPCN3 TMEM43 GRIK4 SCN4B GRIN1 A0A8V1A1B4 SCN3A TPCN2 CACNA1G HCN4 NALCN SCN1A HCN2 GRIK3 SCN8A CACNA1F SCN11A CACNA1B SCN2A SCN9A SCN4A CACNA1S GRIK1
LOC395944 SCN5A
